Organism: Homo sapiens
Source: miEAA, NPInter precursor

microRNAs (3):
- hsa-mir-107
- hsa-mir-148a
- hsa-mir-148b

microRNA set: RAD51
